microRNA set: SETDB1
Species: Homo sapiens
Database: miEAA, NPInter mature

microRNAs (2):
hsa-miR-324-3p, hsa-miR-152-3p
